Organism: Caenorhabditis elegans
Source: WormBase phenotype annotations
Further genes annotated only to more specific terms: 320

Genes whose perturbation gives this phenotype (2):
- cyk-1 (WAPL domain-containing protein): (allele) WBPaper00041258; (RNAi) WBPaper00041258
- exc-6 (Excretory canal abnormal protein 6): (allele) WBPaper00041258; (RNAi) WBPaper00041258

Phenotype: localized movement variant
Specific body regions of an animal display variations in movement compared to that observed in control animals.
Identifier: WBPhenotype:0001699
Parent terms: is a movement variant
Child terms with annotated genes: head movement variant (318); tail movement variant (293); nose movement variant (307)
